quinolinate catabolic process
Mus musculus, Gene Ontology annotations

The chemical reactions and pathways resulting in the breakdown of quinolinate, the anion of quinolinic acid, also known as 2,3-pyridinedicarboxylic acid.

Identifier: GO:0034213
Synonyms: quinolinate breakdown; quinolinate catabolism; quinolinate degradation
Parent terms: is a dicarboxylic acid catabolic process; is a quinolinate metabolic process; is a pyridine-containing compound catabolic process
Aspect: biological process
Evidence codes: IBA biological aspect of ancestor; ISO sequence orthology

Genes annotated directly (1):
- Qprt (quinolinate phosphoribosyltransferase): acts upstream of or within, ISO | involved in, IBA; ISO
